GO term: circadian sleep/wake cycle, non-REM sleep
Species: Mus musculus
Database: Gene Ontology annotations
Description: All sleep stages in the circadian sleep/wake cycle other than REM sleep. These stages are characterized by a slowing of brain waves and other physiological functions.
Identifier: GO:0042748
Parent terms: is a circadian sleep/wake cycle process; part of circadian sleep/wake cycle, sleep
Aspect: biological process
Evidence codes: IMP mutant phenotype

Genes annotated directly (1):
- Btbd9 (BTB domain containing 9): acts upstream of or within, IMP PMID:22678064
